# Cyclin D associated events in G1

Organism: Homo sapiens
Source: Harmonizome dataset Reactome Pathways 2014
Set type: pathway

Genes (38):
CCND1 CCND2 CCND3 CCNH CDK4 CDK6 CDK7 CDKN1A CDKN1B CDKN2A CDKN2B CDKN2C CDKN2D CKS1B CUL1 E2F1 E2F2 E2F3 E2F4 E2F5 MNAT1 PPP2CA PPP2CB PPP2R1A PPP2R1B
PPP2R2A PPP2R3B RB1 RBL1 RBL2 RPS27A SKP1 SKP2 TFDP1 TFDP2 UBA52 UBB UBC

Link: http://www.reactome.org/PathwayBrowser/#/R-HSA-69231
